Organism: Canis lupus familiaris
Source: Gene Ontology annotations
Aspect: molecular function
Evidence codes: IBA biological aspect of ancestor; IEA electronic annotation

Genes annotated directly (1):
- PGM2L1 (phosphoglucomutase 2 like 1): enables, IBA; IEA

GO term: glucose-1,6-bisphosphate synthase activity
Catalysis of the reaction: 3-phospho-D-glyceroyl phosphate + alpha-D-glucose 1-phosphate = 3-phospho-D-glycerate + alpha-D-glucose 1,6-bisphosphate + H+.
Identifier: GO:0047933
Parent terms: is a kinase activity; is a phosphotransferase activity, alcohol group as acceptor
